Organism: Caenorhabditis elegans
Source: Gene Ontology annotations
Aspect: biological process
Evidence codes: IMP mutant phenotype

Genes annotated directly (1):
- pha-2 (Homeobox protein HEX homolog pha-2): involved in, IMP PMID:15282157

Further genes annotated to more specific terms (19):
- hlh-34 (Helix-loop-helix 34)
- nas-6 (Metalloendopeptidase;Zinc metalloproteinase nas-6)
- tni-4 (Troponin I 4)
- gsa-1 (Guanine nucleotide-binding protein G(s) subunit alpha)
- myo-1 (Myosin-1)
- atp-2 (ATP synthase subunit beta, mitochondrial)
- ser-5 (G-protein coupled receptors family 1 profile domain-containing protein)
- nas-7 (Zinc metalloproteinase nas-7)
- nuo-1 (NADH dehydrogenase)
- unc-36 (Voltage-dependent calcium channel unc-36)
- fat-3 (Delta(6)-fatty-acid desaturase fat-3;Fatty acid desaturase domain-containing protein)
- csk-1 (Serine-threonine/tyrosine-protein kinase catalytic domain-containing protein;Tyrosine-protein kinase csk-1)
- alp-1 (LIM zinc-binding domain-containing protein;PDZ and LIM domain protein Zasp)
- pxl-1 (Paxillin homolog 1)
- aak-1 (5'-AMP-activated protein kinase catalytic subunit alpha-1)
- slo-1 (BK channel;Calcium-activated potassium channel slo-1)
- aak-2 (5'-AMP-activated protein kinase catalytic subunit alpha-2)
- nas-5 (Zinc metalloproteinase nas-5)
- eat-2 (Neuronal acetylcholine receptor subunit eat-2)

GO term: eating behavior
The specific behavior of an organism relating to the intake of food, any substance (usually solid) that can be metabolized by an organism to give energy and build tissue.
Identifier: GO:0042755
Synonyms: eating behaviour
Parent terms: is a feeding behavior
Child terms with annotated genes: nematode pharyngeal pumping (19)
